Regulon: AT5G22990 binding targets
Species: Arabidopsis thaliana
Database: Plant Cistrome DAP-seq (O'Malley et al. 2016)
Family: C2H2
Product: C2H2-like zinc finger protein
GEO sample: GSM1925227
Assay: DAP-seq on native, methylated leaf genomic DNA
Peaks: 4898
Target rule: peak summit from 1,000 bp upstream to 200 bp downstream of the gene start

Genes with a peak near their start (2217):
5PTASE11, A/N-InvD, A/N-InvF, AAE3, AAP1, AAT, ABA2, ABCB23, ABCB28, ABCB3, ABCB7, ABCC5, ABCF4, ABCG31, ABCG32, ABCI20, ABF3, ABR1, ACA.l, ACA4, ACA8, ACD2, ACHT2, ACLA-3, ACR9,
ACT11, ACX4, ACYB-2, ADK, ADK1, ADL6, ADT2, AFP3, AGD2, AGD7, AGL30, AGL51, AGP1, AGP7, AHG1, AKINBETA1, AKR4C8, ALA3, ALAAT2, ALKBH2, ALMT9, ALPHA-SNAP2, AMP1, AN, ANN5,
APC7, APEM9, APG8H, APM1, APO2, APO4, APS3, APS4, APTX, APY1, ARA-2, ARC5, ARD4, ARF9, ARI11, ARI2, ARI8, ARI9, ARP2, ArRABA1h, ASE2, ASHH3, ASHH4, ASHR2, ASP4,
AT1G01270, AT1G01540, AT1G01570, AT1G01970, AT1G02405, AT1G02410, AT1G02700, AT1G02816, AT1G03640, AT1G03720, AT1G03910, AT1G04210, AT1G04340, AT1G04420, AT1G04425, AT1G04960, AT1G04970, AT1G05040, AT1G05270, AT1G05390, AT1G05400, AT1G05430, AT1G05670, AT1G05785, AT1G06070,
AT1G06270, AT1G06840, AT1G06960, AT1G07070, AT1G07400, AT1G07920, AT1G07930, AT1G08580, AT1G08592, AT1G08710, AT1G09310, AT1G10720, AT1G11800, AT1G11940, AT1G11960, AT1G12130, AT1G12150, AT1G12160, AT1G12390, AT1G12530, AT1G12620, AT1G12650, AT1G12663, AT1G12760, AT1G13350,
AT1G13670, AT1G13810, AT1G13820, AT1G13910, AT1G14225, AT1G14680, AT1G14780, AT1G15130, AT1G15590, AT1G15710, AT1G15730, AT1G15760, AT1G15885, AT1G15930, AT1G16040, AT1G16500, AT1G16690, AT1G17145, AT1G17160, AT1G17255, AT1G17310, AT1G17450, AT1G18270, AT1G18335, AT1G18415,
AT1G18430, AT1G18440, AT1G18530, AT1G18900, AT1G19170, AT1G19290, AT1G19310, AT1G19320, AT1G19373, AT1G19376, AT1G19970, AT1G19980, AT1G20100, AT1G20110, AT1G20240, AT1G20290, AT1G20460, AT1G20480, AT1G20770, AT1G20880, AT1G20890, AT1G21281, AT1G21320, AT1G21323, AT1G21670,
AT1G21738, AT1G21740, AT1G21928, AT1G21930, AT1G21975, AT1G22140, AT1G22270, AT1G22403, AT1G22410, AT1G22630, AT1G22651, AT1G22930, AT1G23710, AT1G24130, AT1G24270, AT1G24580, AT1G25480, AT1G26550, AT1G26900, AT1G27050, AT1G27090, AT1G27260, AT1G27530, AT1G27990, AT1G28060,
AT1G28140, AT1G28180, AT1G28815, AT1G29030, AT1G29041, AT1G29060, AT1G29179, AT1G29180, AT1G29760, AT1G30130, AT1G30190, AT1G30290, AT1G30300, AT1G30475, AT1G30515, AT1G30630, AT1G30640, AT1G30814, AT1G30860, AT1G30930, AT1G31000, AT1G31780, AT1G32600, AT1G32730, AT1G33320,
AT1G33490, AT1G34110, AT1G34220, AT1G34630, AT1G36050, AT1G43580, AT1G43610, AT1G43630, AT1G44125, AT1G44770, AT1G44780, AT1G46984, AT1G47670, AT1G47970, AT1G48160, AT1G48170, AT1G48550, AT1G48560, AT1G49180, AT1G49650, AT1G49840, AT1G50040, AT1G50100, AT1G50380, AT1G50390,
AT1G50400, AT1G50740, AT1G50950, AT1G51035, AT1G51370, AT1G51380, AT1G51930, AT1G52070, AT1G52325, AT1G52350, AT1G52360, AT1G52590, AT1G52600, AT1G52620, AT1G52670, AT1G52860, AT1G52990, AT1G53260, AT1G53340, AT1G53540, AT1G53770, AT1G54050, AT1G54530, AT1G55090, AT1G55546,
AT1G55625, AT1G55630, AT1G55805, AT1G56165, AT1G56345, AT1G56350, AT1G56418, AT1G56500, AT1G56710, AT1G59725, AT1G59833, AT1G59860, AT1G59910, AT1G59960, AT1G59970, AT1G60240, AT1G60783, AT1G60995, AT1G61095, AT1G61410, AT1G61415, AT1G61690, AT1G61700, AT1G61780, AT1G61890,
AT1G62030, AT1G62270, AT1G62680, AT1G62730, AT1G62820, AT1G62850, AT1G63730, AT1G63850, AT1G63855, AT1G63870, AT1G64190, AT1G64255, AT1G64450, AT1G64583, AT1G65020, AT1G65030, AT1G65080, AT1G65280, AT1G65541, AT1G65760, AT1G66130, AT1G66190, AT1G66760, AT1G66850, AT1G67160,
AT1G67170, AT1G67360, AT1G67365, AT1G67510, AT1G67785, AT1G68140, AT1G68220, AT1G68770, AT1G69030, AT1G69070, AT1G69450, AT1G69460, AT1G69470, AT1G69630, AT1G69980, AT1G70209, AT1G70220, AT1G70280, AT1G70505, AT1G70680, AT1G70900, AT1G70944, AT1G71015, AT1G71110, AT1G71170,
AT1G71210, AT1G71530, AT1G71691, AT1G71760, AT1G72080, AT1G72090, AT1G72190, AT1G72530, AT1G72820, AT1G72950, AT1G73350, AT1G73560, AT1G73570, AT1G73620, AT1G73710, AT1G73740, AT1G73875, AT1G73885, AT1G74060, AT1G74250, AT1G74370, AT1G74410, AT1G74860, AT1G75200, AT1G75210,
AT1G75230, AT1G75530, AT1G75580, AT1G75880, AT1G76140, AT1G76250, AT1G76600, AT1G76910, AT1G77340, AT1G77350, AT1G77420, AT1G77610, AT1G77730, AT1G77770, AT1G77800, AT1G78040, AT1G78150, AT1G78190, AT1G78280, AT1G78410, AT1G78865, AT1G78895, AT1G78915, AT1G79660, AT1G79890,
AT1G80130, AT1G80200, AT1G80555, AT1G80580, AT1G80610, AT1G80620, AT1G80850, AT1G80865, AT1G80980, AT1G80990, AT2G01010, AT2G01020, AT2G01021, AT2G01023, AT2G01130, AT2G01410, AT2G01720, AT2G01920, AT2G02370, AT2G02960, AT2G03000, AT2G03360, AT2G03550, AT2G05530, AT2G05752,
AT2G05755, AT2G07687, AT2G10450, AT2G13422, AT2G14910, AT2G15630, AT2G15900, AT2G15910, AT2G16730, AT2G16870, AT2G17020, AT2G17030, AT2G17705, AT2G18100, AT2G18193, AT2G18240, AT2G18420, AT2G18540, AT2G18840, AT2G18876, AT2G18917, AT2G19180, AT2G19280, AT2G19310, AT2G19320,
AT2G19340, AT2G19350, AT2G19420, AT2G19630, AT2G19790, AT2G19930, AT2G19940, AT2G19960, AT2G20170, AT2G20250, AT2G20760, AT2G21430, AT2G21820, AT2G21830, AT2G21960, AT2G21980, AT2G22030, AT2G22100, AT2G22120, AT2G22241, AT2G22520, AT2G22600, AT2G22795, AT2G23070, AT2G23160,
AT2G23790, AT2G24395, AT2G24550, AT2G24860, AT2G24990, AT2G25460, AT2G25605, AT2G25625, AT2G26695, AT2G26780, AT2G26920, AT2G27090, AT2G27200, AT2G27240, AT2G27420, AT2G27480, AT2G27730, AT2G27740, AT2G27980, AT2G28460, AT2G28780, AT2G29930, AT2G30020, AT2G30120, AT2G30150,
AT2G30430, AT2G30530, AT2G31600, AT2G31610, AT2G31800, AT2G31810, AT2G32050, AT2G32060, AT2G32220, AT2G32730, AT2G32795, AT2G33180, AT2G33490, AT2G34160, AT2G34270, AT2G34370, AT2G34610, AT2G34620, AT2G34810, AT2G34990, AT2G35820, AT2G36210, AT2G36300, AT2G37000, AT2G37020,
AT2G37195, AT2G37240, AT2G37290, AT2G37310, AT2G37320, AT2G37585, AT2G37750, AT2G38365, AT2G38570, AT2G38580, AT2G38780, AT2G38820, AT2G39040, AT2G39100, AT2G39518, AT2G39580, AT2G39725, AT2G39750, AT2G40116, AT2G40700, AT2G40800, AT2G41060, AT2G41475, AT2G41750, AT2G41760,
AT2G41790, AT2G41945, AT2G41950, AT2G42270, AT2G42390, AT2G42550, AT2G42670, AT2G42700, AT2G42770, AT2G42780, AT2G42970, AT2G42975, AT2G43110, AT2G43137, AT2G43138, AT2G43280, AT2G43375, AT2G43386, AT2G44020, AT2G44030, AT2G44140, AT2G44660, AT2G44670, AT2G44700, AT2G44830,
AT2G45010, AT2G45023, AT2G45030, AT2G45320, AT2G45403, AT2G45685, AT2G45695, AT2G45700, AT2G45710, AT2G45720, AT2G45730, AT2G45780, AT2G46060, AT2G46170, AT2G46192, AT2G46200, AT2G46290, AT2G46520, AT2G46915, AT2G46995, AT2G47090, AT2G47100, AT2G47200, AT2G47210, AT2G47670,
AT2G47690, AT2G47780, AT3G01160, AT3G01210, AT3G01410, AT3G01513, AT3G01740, AT3G02330, AT3G02335, AT3G02340, AT3G02420, AT3G02740, AT3G03100, AT3G03290, AT3G03405, AT3G03410, AT3G03420, AT3G03560, AT3G03570, AT3G03610, AT3G04010, AT3G04020, AT3G04040, AT3G04270, AT3G04350,
AT3G04525, AT3G04550, AT3G05155, AT3G05350, AT3G05410, AT3G05741, AT3G05746, AT3G05910, AT3G05975, AT3G06440, AT3G06470, AT3G06545, AT3G07025, AT3G07140, AT3G07150, AT3G07185, AT3G07190, AT3G07250, AT3G07580, AT3G07590, AT3G07620, AT3G08780, AT3G08790, AT3G08980, AT3G09010,
AT3G09250, AT3G09330, AT3G09340, AT3G09360, AT3G09480, AT3G09490, AT3G09630, AT3G09690, AT3G10330, AT3G10590, AT3G11060, AT3G11070, AT3G11130, AT3G11180, AT3G11405, AT3G12100, AT3G12170, AT3G12260, AT3G12955, AT3G13230, AT3G13335, AT3G13410, AT3G13420, AT3G14200, AT3G14330,
AT3G14340, AT3G14360, AT3G14780, AT3G14840, AT3G14855, AT3G14890, AT3G14960, AT3G15160, AT3G15180, AT3G15350, AT3G15357, AT3G15520, AT3G15585, AT3G15604, AT3G15690, AT3G15700, AT3G15740, AT3G15750, AT3G15830, AT3G15920, AT3G15930, AT3G16175, AT3G17080, AT3G17550, AT3G17560,
AT3G17800, AT3G18210, AT3G18215, AT3G18230, AT3G18260, AT3G18350, AT3G18535, AT3G18773, AT3G18840, AT3G18957, AT3G18960, AT3G19080, AT3G19410, AT3G19595, AT3G19660, AT3G19663, AT3G19780, AT3G20170, AT3G20240, AT3G20300, AT3G20362, AT3G20365, AT3G20510, AT3G21120, AT3G21170,
AT3G21310, AT3G21320, AT3G21330, AT3G21790, AT3G21805, AT3G22090, AT3G22100, AT3G22150, AT3G22160, AT3G22345, AT3G22470, AT3G22670, AT3G23170, AT3G23605, AT3G24080, AT3G24150, AT3G24518, AT3G24570, AT3G24580, AT3G24730, AT3G24740, AT3G24820, AT3G24830, AT3G24840, AT3G24929,
AT3G25080, AT3G25160, AT3G25640, AT3G25840, AT3G26010, AT3G26360, AT3G26490, AT3G26580, AT3G26630, AT3G27050, AT3G27210, AT3G27240, AT3G27325, AT3G27510, AT3G27520, AT3G27540, AT3G27550, AT3G27555, AT3G27910, AT3G28460, AT3G28500, AT3G28580, AT3G29075, AT3G29280, AT3G32940,
AT3G41979, AT3G42725, AT3G43430, AT3G43431, AT3G44400, AT3G44690, AT3G44970, AT3G45210, AT3G45443, AT3G45620, AT3G45638, AT3G45770, AT3G46020, AT3G46050, AT3G46190, AT3G46450, AT3G46570, AT3G46920, AT3G46930, AT3G47000, AT3G48210, AT3G48275, AT3G48380, AT3G48480, AT3G48490,
AT3G48810, AT3G48900, AT3G49051, AT3G49100, AT3G49725, AT3G49744, AT3G49990, AT3G50180, AT3G50380, AT3G50400, AT3G50550, AT3G50845, AT3G50850, AT3G50860, AT3G51010, AT3G51100, AT3G51290, AT3G51660, AT3G51890, AT3G51980, AT3G52105, AT3G52120, AT3G52480, AT3G52680, AT3G52710,
AT3G52760, AT3G52765, AT3G53360, AT3G53370, AT3G53430, AT3G53680, AT3G53690, AT3G53930, AT3G54440, AT3G54625, AT3G54730, AT3G55070, AT3G55140, AT3G55390, AT3G55646, AT3G56020, AT3G56120, AT3G56200, AT3G56260, AT3G56270, AT3G56460, AT3G56470, AT3G57072, AT3G57350, AT3G57360,
AT3G57570, AT3G57590, AT3G58050, AT3G58150, AT3G58180, AT3G58630, AT3G58730, AT3G59052, AT3G59230, AT3G59630, AT3G59640, AT3G59780, AT3G59950, AT3G60370, AT3G60450, AT3G60490, AT3G60750, AT3G60972, AT3G61010, AT3G61080, AT3G61340, AT3G61560, AT3G61763, AT3G61840, AT3G61900,
AT3G62110, AT3G62200, AT3G62245, AT3G62270, AT3G62710, AT3G63070, AT3G63360, AT4G00030, AT4G00040, AT4G00390, AT4G00651, AT4G01280, AT4G01570, AT4G01600, AT4G01810, AT4G01870, AT4G01890, AT4G01897, AT4G02030, AT4G02160, AT4G02210, AT4G02220, AT4G02230, AT4G02400, AT4G02405,
AT4G02425, AT4G02720, AT4G02725, AT4G02870, AT4G02871, AT4G03030, AT4G03130, AT4G03135, AT4G03220, AT4G03565, AT4G04200, AT4G04690, AT4G04940, AT4G05070, AT4G05470, AT4G05497, AT4G08210, AT4G08230, AT4G08330, AT4G08730, AT4G09040, AT4G09060, AT4G09130, AT4G09520, AT4G09649,
AT4G09840, AT4G09850, AT4G10000, AT4G10080, AT4G10130, AT4G10140, AT4G10470, AT4G10650, AT4G10800, AT4G10810, AT4G10815, AT4G10950, AT4G10970, AT4G11100, AT4G11175, AT4G11310, AT4G11450, AT4G11670, AT4G12060, AT4G12130, AT4G12340, AT4G12590, AT4G12600, AT4G13270, AT4G13500,
AT4G13710, AT4G13918, AT4G14260, AT4G14270, AT4G14385, AT4G14390, AT4G14490, AT4G14500, AT4G14600, AT4G15010, AT4G15020, AT4G15740, AT4G15765, AT4G15770, AT4G16060, AT4G16180, AT4G16190, AT4G16490, AT4G16630, AT4G16650, AT4G16748, AT4G17020, AT4G17140, AT4G17260, AT4G17390,
AT4G17410, AT4G17430, AT4G17440, AT4G17616, AT4G17620, AT4G17650, AT4G17780, AT4G17830, AT4G17930, AT4G17940, AT4G18950, AT4G19095, AT4G19130, AT4G19140, AT4G19180, AT4G19390, AT4G19860, AT4G19870, AT4G20080, AT4G20290, AT4G20330, AT4G20340, AT4G20690, AT4G21010, AT4G21020,
AT4G21570, AT4G21660, AT4G21720, AT4G21820, AT4G21920, AT4G21926, AT4G22214, AT4G22240, AT4G22250, AT4G22350, AT4G22360, AT4G22440, AT4G22560, AT4G22860, AT4G23820, AT4G23840, AT4G23930, AT4G24025, AT4G24030, AT4G24370, AT4G24380, AT4G24550, AT4G24730, AT4G25020, AT4G25386,
AT4G25580, AT4G25660, AT4G25920, AT4G26005, AT4G26010, AT4G26020, AT4G26380, AT4G26410, AT4G26450, AT4G26542, AT4G26980, AT4G27654, AT4G28480, AT4G28550, AT4G29103, AT4G29270, AT4G29420, AT4G29440, AT4G29480, AT4G29490, AT4G29548, AT4G29550, AT4G29590, AT4G29790, AT4G29850,
AT4G29870, AT4G30097, AT4G30100, AT4G30150, AT4G30750, AT4G30825, AT4G30840, AT4G30845, AT4G30940, AT4G31136, AT4G31310, AT4G31360, AT4G31510, AT4G31530, AT4G31570, AT4G31980, AT4G32160, AT4G32272, AT4G32290, AT4G32750, AT4G32760, AT4G32790, AT4G32920, AT4G33100, AT4G33130,
AT4G33140, AT4G33170, AT4G33355, AT4G33540, AT4G33690, AT4G33870, AT4G33905, AT4G34090, AT4G34310, AT4G34480, AT4G34560, AT4G34750, AT4G34881, AT4G34960, AT4G35130, AT4G35360, AT4G35370, AT4G35380, AT4G36090, AT4G36270, AT4G36530, AT4G36600, AT4G36660, AT4G36750, AT4G36980,
AT4G37409, AT4G37553, AT4G37660, AT4G38780, AT4G38781, AT4G38790, AT4G38930, AT4G39130, AT4G39290, AT4G39300, AT4G39360, AT4G39470, AT4G39670, AT4G39672, AT4G39750, AT4G39838, AT4G39960, AT4G40000, AT4G40020, AT4G40040, AT4G40042, AT5G01050, AT5G01070, AT5G01280, AT5G01460,
AT5G01700, AT5G01732, AT5G01780, AT5G02021, AT5G02180, AT5G02280, AT5G02370, AT5G02430, AT5G02650, AT5G02930, AT5G03020, AT5G03050, AT5G03370, AT5G03810, AT5G04000, AT5G04047, AT5G04120, AT5G04270, AT5G04440, AT5G04680, AT5G05200, AT5G05210, AT5G05370, AT5G05670, AT5G05945,
AT5G06110, AT5G06120, AT5G06410, AT5G07170, AT5G07322, AT5G07330, AT5G07360, AT5G07580, AT5G07710, AT5G07810, AT5G07970, AT5G08060, AT5G08139, AT5G08480, AT5G08630, AT5G08780, AT5G09310, AT5G09430, AT5G09560, AT5G09620, AT5G09880, AT5G10050, AT5G10070, AT5G10080, AT5G10120,
AT5G10570, AT5G10660, AT5G10700, AT5G10710, AT5G10900, AT5G10910, AT5G10960, AT5G11650, AT5G11780, AT5G11870, AT5G12040, AT5G12100, AT5G12280, AT5G12400, AT5G13200, AT5G13310, AT5G13470, AT5G13610, AT5G13760, AT5G13845, AT5G13917, AT5G13940, AT5G14011, AT5G14230, AT5G14430,
AT5G14530, AT5G14600, AT5G14680, AT5G14720, AT5G15060, AT5G15220, AT5G15260, AT5G15500, AT5G15510, AT5G15620, AT5G16060, AT5G16140, AT5G16210, AT5G16220, AT5G16250, AT5G16280, AT5G16520, AT5G16810, AT5G16870, AT5G16960, AT5G17000, AT5G17120, AT5G17250, AT5G18037, AT5G18040,
AT5G18190, AT5G18350, AT5G18380, AT5G18525, AT5G18540, AT5G19070, AT5G19170, AT5G19680, AT5G19860, AT5G20170, AT5G20180, AT5G20600, AT5G20610, AT5G20790, AT5G21005, AT5G21060, AT5G21125, AT5G21378, AT5G22070, AT5G22190, AT5G22480, AT5G22820, AT5G23535, AT5G24190, AT5G24970,
AT5G24980, AT5G25010, AT5G25080, AT5G25290, AT5G25440, AT5G25450, AT5G25520, AT5G25550, AT5G26100, AT5G26110, AT5G26114, AT5G26130, AT5G26610, AT5G26720, AT5G26830, AT5G26990, AT5G27710, AT5G27750, AT5G30490, AT5G33280, AT5G35526, AT5G36160, AT5G37270, AT5G37400, AT5G38212,
AT5G38750, AT5G39410, AT5G39560, AT5G39570, AT5G39600, AT5G40250, AT5G40490, AT5G40570, AT5G40645, AT5G40660, AT5G40670, AT5G40880, AT5G41120, AT5G41130, AT5G41170, AT5G41350, AT5G41800, AT5G41850, AT5G42440, AT5G42950, AT5G43140, AT5G43410, AT5G43550, AT5G43720, AT5G43725,
AT5G43730, AT5G43755, AT5G44150, AT5G44310, AT5G45020, AT5G45060, AT5G45428, AT5G45430, AT5G45740, AT5G45745, AT5G46020, AT5G46660, AT5G46680, AT5G46850, AT5G46915, AT5G47000, AT5G47210, AT5G47229, AT5G47360, AT5G47480, AT5G48130, AT5G48530, AT5G48540, AT5G48980, AT5G49280,
AT5G49500, AT5G49555, AT5G49840, AT5G50360, AT5G50361, AT5G50460, AT5G50780, AT5G51170, AT5G51380, AT5G51840, AT5G51900, AT5G52410, AT5G52580, AT5G52800, AT5G52890, AT5G52901, AT5G53010, AT5G53310, AT5G53340, AT5G53440, AT5G53640, AT5G53650, AT5G53905, AT5G53910, AT5G54148,
AT5G54200, AT5G54910, AT5G54920, AT5G54940, AT5G54970, AT5G55132, AT5G55140, AT5G56160, AT5G56520, AT5G56670, AT5G56865, AT5G56880, AT5G57200, AT5G58510, AT5G58520, AT5G59230, AT5G59395, AT5G59400, AT5G59530, AT5G59540, AT5G59732, AT5G60090, AT5G60680, AT5G61360, AT5G61400,
AT5G61520, AT5G61530, AT5G61880, AT5G61990, AT5G62360, AT5G62400, AT5G62820, AT5G62840, AT5G63135, AT5G63240, AT5G63290, AT5G63300, AT5G63370, AT5G63480, AT5G63490, AT5G63500, AT5G64010, AT5G64160, AT5G64250, AT5G64395, AT5G64400, AT5G64430, AT5G64460, AT5G64540, AT5G64541,
AT5G64600, AT5G64780, AT5G65290, AT5G65300, AT5G65480, AT5G65495, AT5G65560, AT5G65820, AT5G66005, AT5G66010, AT5G66060, AT5G66710, AT5G66790, AT5G66800, AT5G66900, AT5G66970, AT5G67140, AT5G67350, AT5G67490, AT5G67540, ATA1, ATAF1, ATAN11, ATATH8, ATCHX5,
ATERDJ3B, ATG12A, ATG18B, ATG6, ATG8G, ATGRIP, AtIPCS1, AtIPCS2, AtkdsA1, ATKDSA2, ATL43, AtLEA4-1, ATMDAR2, ATMIN7, AtNug2, ATPC2, ATS1, AtS40-3, ATSAC1, ATSYP24, ATTPPA, ATTRX4, ATZW10, AUF1, AUG5,
AUL1, AVA-P1, AVP1, BAG1, BAP2, BARD1, BETA-OHASE 1, BETA-OHASE 2, BETAG4, BGAL16, bHLH071, BIOF, BIP2, BPM3, BPM5, BPS2, BRH1, BS14A, BSK10, BSK9, BT2, BTI2, BTI3, BUB3.1, BZIP25,
BZIP49, c-NAD-MDH1, CAX4, CBL2, CBSX4, CCB3, CCB4, CCoAOMT1, CCS52A2, CCT, CDKD1;1, CEG, CEN2, CEP3, CER9, CFM2, CHLI1, CHR1, CHX9, CID6, CKA3, CKX3, CLC-D, CLC-F, CLE2,
CLE9, CLPP6, CLPR4, CLUB, CML23, CML30, CML37, CML43, CNGC9, CNX3, COAD, COPT3, COR15A, COR413IM1, COS1, CP33, CPISCA, CPK15, CPK20, CPL2, CPL5, CPR5, CPSF30, CPSF73-II, cPT4,
CRF7, CRH1, CRK36, CRK37, CRSH, CRT1, CRT3, CSK, CSLB04, CSLD1, CSLD5, CSTF64, CSTF77, CW7, CXE18, CXE5, CXIP2, CXIP4, CYC1BAT, CYCB1;4, CYP705A2, CYP76G1, CYP77A5P, CYP86A7, CYP86C2,
CYP94D2, CYP96A13, CYP96A9, CYP97A3, DABB1, DAN1, DAZ1, DBP1, DD11, DDB2, DEG9, DER1, DER2.1, DFO, DGD1, DHAR1, DHDPS1, DJ1A, DL1B, DL1D, DPA, DPBF2, DPMS3, DSS1(V), DUR,
EBS1, EBS5, EC1.2, ECHIA, EDA10, EDA12, EDA3, EDA41, EDL3, EDR2, EGY1, EGY2, EIF2, EIF2 ALPHA, EIF3C, ELF4-L4, ELF9, ELI3-2, ELO3, emb1067, EMB1075, emb1187, emb1379, EMB1865, EMB2001,
emb2004, emb2076, EMB2279, emb2458, EMB2729, EMB2757, EMB2765, EMB2770, EMB3105, EMB3123, EMB3129, ENO1, ENOC, EPC1, ERCC1, ERD2, ERF2, ERO1, ETC2, ETFALPHA, ETFBETA, ETG1, ETP1, EXO70H3, EXT3,
EYA, FAC19, FACE2, FAS4, FBA2, FBX2, FCLY, FDM5, Fes1A, FIB1, FIP2, FIP37, FKBP15-1, FLA20, FLA3, FLD, FLS1, FMO, FP3, FRA3, FRI, FRL1, FRU, ftsh7, ftsh9,
FtsHi1, FUC1, FYPP3, FZF, G6PD3, G6PD4, GASA3, GATA4, GATA7, GATL6, GAUT1, GB1, GBF3, GC1, GCL2, GCR1, GDC1, GG1, GGP3, GGT2, GH9A1, GH9A3, GH9B11, GH9B13, GH9B16,
GH9B17, GILP, GIP2, GLB1, GLDP1, GLE1, GLIP6, GLOX1, GNA1, GolS1, GolS2, GOS11, GPAT5, GPP1, GPS1, GPX8, GRF5, GRF7, GRX4, GSL05, GTG2, GulLO3, HAC4, HAG1, HAI2,
HAP2, HB-12, HCC1, HD2C, HDA08, HDA2, HDA7, HDA9, HDT4, HEC3, HEME2, HFR1, HGPT, HHP3, HINT 2, HIP1, HIS1-3, HIS4, HMA3, HMGB6, Hop2, HPY2, HSF A4A, HSF3, HSFB2A,
HSFB3, HSP17.4, HSP70, Hsp70b, HTB9, HUB2, HVA22G, HYP1, I-2, IAA5, IAR1, ICK5, IDD1, IDH-III, IDH-V, ILP1, IMPA-5, IMPA-6, IPK2a, iqd15, IQD22, ISU1, ISU2, ITPK1, JAL34,
JAZ12, JAZ5, JMJ18, KAB1, KAC2, KAT3, KCS7, KEA2, KEA3, KICP-02, KOM, KPL, KRP2, KUP5, La2, LACS9, LBA1, LCBK2, LCV3, LDA, LDL1, LEJ2, LETM2, LGT8, LON2,
LPA19, LPLAT1, LPLAT2, LPP2, LpxD2, LQY1, LRX2, LSF1, LST8-2, LTI65, LTI78, LWD2, MAA3, MAC5A, maMYB, MAP1B, MAP1D, MAP2A, MAPKKK17, MAPKKK19, MBD10, MBD6, MBF1A, MCCA, MDA1,
MDH, MDP40, MED10A, MED9, MEE11, MEE12, MEE16, MEE31, MEE40, MEE49, MEE60, MEF9, MEK1, MEMB11, MEO, MET18, MGT5, MGT6, MGT9, MIOX2, MIR164b, MIR169h, MIR172b, MIR403, MIR842,
MIR870, MLP-300B, MMT, MORF3, MOS2, MOS6, MOS7, MOT1, MPK3, MSD1, MSL3, MTA, MTACP-1, MTHSC70-2, MTM1, MUB5, MUR3, MYB111, MYB12, MYB3R-3, MYB52, NAC003, NAC004, NAC023, NAC048,
NAC102, NACA3, NAGK, NAP12, NBP35, NCBP, NCED4, NDB2, NdhU, NET3C, NF-YA4, NF-YB11, NF-YB13, NF-YC2, NF-YC4, NFU4, NFU5, NHX3, NMNAT, NP1, NPC4, NPC5, NRAMP4, NRPB2, NRPB6B,
NSF, NSP1, NTMC2T5.1, NUDT24, NUDX1, NUDX26, OBE1, OFP15, OFP8, OLEO4, OLI2, OPR2, OPT2, ORC2, ORG1, OSB4, OTP85, OTP86, p24beta2, P4H2, P58IPK, P5CS2, PA200, PAB1, PAD2,
PAO3, PAP16, PAP2, PAP24, PAP28, PCNA1, PCS2, PDE338, PDH-E1 BETA, PDV1, PEL1, PEPC1, PEPR1, PERK15, PEX11D, PEX11E, PEX22, PFD3, PGAZAT, PGGT-I, PGLCT, PGM, PGM3, PGN, PGSIP8,
PHOS32, PHT1;7, PI-4KBETA2, PIMT1, PIN1AT, PIP5K1, PIPK10, PK1, PLDALPHA1, PLDEPSILON, PLDP2, PLP3b, PLT2, PMI2, PMM, PMP, PNC1, PnsB2, PnsL2, POD1, POK1, POP1, PP2-B10, PP2-B2, PP2-B5,
PP2A-1, PP7, PPa2, PPC4, PPD1, PPK1, PPR2, PQL3, PRA1.A1, PRA1.H, PRA7, PRMT3, PRP39, PRR1, PS1, PS2, PSAE-2, PSAT1, PSBTN, PSD2, PSRP6, PTAC3, PUB13, PUB17, PUM23,
PUR7, PUX4, PYD1, PYL13, QC, QUA3, RAB18, RABA1c, RABA2b, RABA4D, RAD23B, RAD4, RALFL22, RALFL24, RALFL33, RBL, RBL6, RDH2, RDM1, RDR2, RDUF1, RDUF2, RecQl3, REP, RFC2,
RFNR2, RGLG3, RGP2, RGTA1, RHA3B, RHL41, RIBA2, RID3, RKP, RLP1, RLP30, RLP56, RLP57, RNS2, ROF1, ROPGAP3, ROPGEF3, RP2, RPF1, RPL10B, RPL15, RPL27, RPL3P, RPN8A, rps15ae,
RPS6, RPS9, RPT4A, RR24, RS2Z32, RS31a, RTFL15, RTNLB3, RUB3, RUXF, S6K2, SAC3B, SAC9, SAHH2, SAL1, SAR1B, SAUL1, SCL33, SD3, SDG29, SDH1-2, SDH2-2, SDH7, SDH8, SEC6,
SEC61 BETA, SEC8, SEF, SEN2, SERAT3;2, SETH1, SGS3, SGT, SHH2, SHOC1, SIB1, SIC, SIGE, SIGF, SIP1, SIP3, SIS, SIZ1, SK13, SK14, SK15, SK16, SK18, SK19, SK5,
SKIP1, SKIP2, SKIP3, SKIP4, SKIP6, SLAH1, SMAP2, smB, SMC2, SMP1, SNF7.1, SNOR30, SNOR37-2, SNRK2.4, SNRK2.5, SOBIR1, SOL1, SOS1, SOS2, SP1L2, SPA2, SPHK1, SPL7, SPPL1, SPS1,
SR34b, SRG1, SRS, SRX, SSE1, STR16, SUT2, SUT4, SWEETIE, SYCO ARATH, SYNC3, SYP122, SYP41, SYP72, TAF14, TAF4, TAF4B, TAF7, TBL12, TBL22, TCH2, TES, TET10, TET11, TGA4,
TGH, THFS, TIC110, TIFY10B, TMM, TMN1, TO2, TOC64-V, TOM20-4, TOM22-I, TOM3, TOP3A, TOPP3, TOZ, TPR1, TPR7, TPS1, TPS4, TPS7, TRANS11, TRFL6, TRH1, TRIP-1, TRM20, TRP1,
TRX-M4, TRXF1, TTL, TTL1, TTN1, TTN10, TTR1, TUB1, TUB4, TUB7, TUF, TWD1, ty2, UBC10, UBC18, UBC19, UBC23, UBC30, UBC35, UBC36, UBP7, UBP8, UBQ10, UBQ5, UBQ6,
UCH1, UCH2, UCP3, UGT71B8, UGT74E2, UGT85A4, ULP1D, UMAMIT40, UPL6, UVI4, VAL3, VAMP712, VAP27-1, VFB2, VHP2;2, VIP3, VP2, VPS20.1, VPS20.2, VPS28-1, VTC5, WDR55, WIP2, WRKY4, WRKY57,
WRKY75, WYR, XCP1, XDH1, XIE, XIH, XIJ, XIP1, XLG3, XPB2, XRCC2, XTH25, XTH26, ZFP3, ZFP5, ZIP3, ZYP1a
